NONMMUG032090
Mus musculus, miEAA, NPInter mature

microRNAs (4):
- mmu-miR-379-5p
- mmu-miR-138-5p
- mmu-miR-1193-3p
- mmu-miR-542-3p
